# PMC8034723-pone.0248984.s003.xlsx-KIRC-lowELF4 Up Genes-Hugo Symbol

Organism: Homo sapiens
Source: Enrichr library Rummagene signatures
Set type: gene sets mined from supplementary tables of open-access papers
Resource: https://rummagene.com/

Labelled up (166):
AADAC, ABCB11, ABCG8, ACOT12, ADH1A, ADH1B, ADH1C, ADH4, AGR3, AGXT, AHSG, AKR1C1, AKR1C2, AKR1C3, AKR1C4, ALB, AMBP, ANXA10, APOA1, APOA2, APOA5, APOC3, APOC4, APOF, APOH,
AQP2, ARG1, ARPP21, ATP13A5, BMP3, BPIFB2, C8A, C8B, CA5A, CALB1, CATSPERZ, CDH7, CEACAM1, CEACAM5, CEACAM6, CEACAM7, CFHR1, CFHR2, CLCA1, CLDN22, CPB2, CRH, CT47A1, CT47A10, CT47A11,
CT47A12, CT47A2, CT47A3, CT47A4, CT47A5, CT47A6, CT47A7, CT47A8, CT47A9, CT47B1, CT47C1, CYP2A13, CYP2A6, CYP2A7, CYP7A1, DEFA5, DNTT, F13B, F9, FGL1, FXYD4, GABRA5, GAL3ST3, GNMT, GP2,
GPR61, GSTA1, GSTA2, GSTA3, GSTA5, HAL, HAO1, HBZ, HHATL, HPX, HRG, HS3ST4, HSD17B6, ITIH1, ITIH2, KCNC2, KNG1, KRT20, LYZL1, LYZL2, MARCHF11, MLANA, NTSR2, ODAM, OLFM4,
OMG, ORM1, ORM2, OTC, PAX9, PCP4, PGC, PLK5, PON1, POU3F4, PROZ, PRR35, PSCA, PSG1, PSG3, PSG4, PSG6, PSG7, PSG8, PSG9, RDH16, RIMS1, SCG3, SEMA3E, SERPINA10,
SERPINA11, SERPINA7, SERPINC1, SERPIND1, SIX6, SLC10A1, SLC22A10, SLC22A12, SLC22A25, SLC22A6, SLC22A8, SLC22A9, SLC36A2, SLC38A3, SLC7A13, SLCO1B1, SLCO1B3, SLCO1B7, SPATA22, SPOCK3, SPP2, SULT2A1, TAT, TDRD12, TFF1,
TRIM72, TRPV5, TTR, TYR, UGT2A1, UGT2B10, UGT2B11, UGT2B15, UGT2B17, UGT2B28, UGT2B4, UGT2B7, UMOD, UPK1A, WFIKKN2, ZG16

Study: PMC8034723
